Disease: leukemia
Species: Homo sapiens
Database: DisGeNET, all sources
UMLS: C0023418
Class: Neoplastic Process

Score 0.3 or more (55):
- ATM (ATM serine/threonine kinase)
- FANCD2 (FA complementation group D2)
- BLM (BLM RecQ like helicase)
- FANCC (FA complementation group C)
- FANCA (FA complementation group A)
- FANCE (FA complementation group E)
- FANCG (FA complementation group G)
- FANCF (FA complementation group F)
- NRAS (NRAS proto-oncogene, GTPase)
- BRIP1 (BRCA1 interacting DNA helicase 1)
- BRAF (B-Raf proto-oncogene, serine/threonine kinase)
- CCND1 (cyclin D1)
- CDKN2A (cyclin dependent kinase inhibitor 2A)
- CSF3R (colony stimulating factor 3 receptor)
- ERG (ETS transcription factor ERG)
- GSTM1 (glutathione S-transferase mu 1)
- MSH6 (mutS homolog 6)
- IL2 (interleukin 2)
- JAK2 (Janus kinase 2)
- KMT2A (lysine methyltransferase 2A)
- PTEN (phosphatase and tensin homolog)
- PTPN11 (protein tyrosine phosphatase non-receptor type 11)
- STAT3 (signal transducer and activator of transcription 3)
- WT1 (WT1 transcription factor)
- TNFSF10 (TNF superfamily member 10)
- PRAME (PRAME nuclear receptor transcriptional regulator)
- SETD2 (SET domain containing 2, histone lysine methyltransferase)
- ESR1 (estrogen receptor 1)
- TOP2A (DNA topoisomerase II alpha)
- HP (haptoglobin)
- LIG4 (DNA ligase 4)
- NF1 (neurofibromin 1)
- PLK1 (polo like kinase 1)
- FOXM1 (forkhead box M1)
- MGMT (O-6-methylguanine-DNA methyltransferase)
- CFLAR (CASP8 and FADD like apoptosis regulator)
- KMT2E (lysine methyltransferase 2E (inactive))
- BIRC2 (baculoviral IAP repeat containing 2)
- AR (androgen receptor)
- FGF1 (fibroblast growth factor 1)
- PRF1 (perforin 1)
- STAG2 (STAG2 cohesin complex component)
- DDIT4 (DNA damage inducible transcript 4)
- SMPD3 (sphingomyelin phosphodiesterase 3)
- BIRC3 (baculoviral IAP repeat containing 3)
- AQP9 (aquaporin 9)
- BAD (BCL2 associated agonist of cell death)
- PRKCZ (protein kinase C zeta)
- NCOA3 (nuclear receptor coactivator 3)
- BAP1 (BRCA1 associated deubiquitinase 1)
- SPHK1 (sphingosine kinase 1)
- GSTO1 (glutathione S-transferase omega 1)
- SYNCRIP (synaptotagmin binding cytoplasmic RNA interacting protein)
- PPP1R13L (protein phosphatase 1 regulatory subunit 13 like)
- LINC00977 (long independently transcribed non-coding RNA 977)

Score 0.1 to 0.3 (159):
CREBBP, GATA2, KRAS, MLH1, PIK3CA, BRD4, TERT, MSH2, EP300, MYD88, RB1, CFTR, HAX1, NUTM1, ABL1, PARP1, AKT1, ANPEP, APC, ARR3, BCL2, BCR, BMI1, BRCA2, BUB1B,
CALM1, CALM2, CALM3, CASP3, CASR, RUNX1, RUNX1T1, CBFB, CD6, CD19, MS4A1, CD22, CD33, CD34, CD38, CD40LG, CD44, CDKN1A, CDKN1B, CDKN2B, CEBPA, CCR7, CSF2, CSF3, CTNNB1,
CXADR, NQO1, DNMT1, DNMT3A, ATN1, EIF4E, EPO, ETS1, ETV6, MECOM, EVPL, EZH2, FANCB, FLT3, MTOR, GATA1, GEM, HIF1A, HLA-A, TLX1, HOXA@, HOXA9, HOXA10, IDH1, IDH2,
IFNA1, IFNA13, IGH, IL3, IL6, IL15, KIR3DL1, KIT, KIF11, LMO2, MCL1, MDM2, MEIS1, MEN1, MLLT1, MME, MPO, ABCC1, MTHFR, MTTP, MYB, MYC, MYH11, NCAM1, NOTCH1,
NPM1, NUP98, PAX5, PBX1, ABCB1, PIK3CB, PIM1, PIK3CD, PIK3CG, PML, PMS2, PRKAR1A, MAPK1, PRSS1, RAF1, RARA, SCN9A, SCN10A, SPG7, SPINK1, STAT5A, STAT5B, TAL1, TCF3, TRBV20OR9-2,
TERC, TNF, TP53, VEGFA, CXCR4, HRX, KAT6A, MLLT10, TCL1A, PICALM, CCNA1, MBD2, LONP1, TCL1B, SNAP91, NR1I3, CEBPZ, TRIM13, IKZF1, PRMT5, SCN11A, CTRC, KDM1A, TBC1D9, POT1,
KRT20, TET2, ASRGL1, DOT1L, TMEM132D, MIR155, CXADRP1, ALL1, COMMD3-BMI1

Score below 0.1, mostly text-mined (1897):
OPN1SW, BTK, CDK2, FHIT, HLA-B, IFNG, IL1B, KDR, MLLT3, NFE2L2, MAPK8, CXCL12, SPI1, PROM1, KLRK1, CD274, ERVW-1, DNER, ASPG, KLRC4-KLRK1, H3P10, ABO, FAS, BAX, BRCA1,
CBFA2T3, MAPK14, CYP1A1, ELANE, FGFR1, FUT4, GSTT1, IRF8, JAK3, MDM4, MPL, PTPA, RAC1, DEK, NUP214, HPGDS, PRDM16, PRAM1, MIR21, XIAP, DHFR, FLI1, FN1, G6PD, HLA-C,
HLA-DPB1, HSP90AA1, IL2RA, IL7, IL10, KRT7, LEP, LIF, AFF1, NBN, PBX3, MAP2K7, OPN1LW, SOAT1, TOP1, TPMT, XRCC1, ZAP70, ZBTB16, ABCG2, HDAC9, MRPL28, SUB1, TRIB2, NXT1,
SCLY, BCL11A, PAG1, PCBP4, MARCKSL1, WLS, TRIM5, ERVK-20, H3P9, APEX1, APRT, FASLG, BCL6, RUNX2, CD14, CD80, CD47, CDK4, CDK6, CCR5, DNMT3B, EWSR1, FLII, FLT1, GFI1,
MNX1, HLF, IL2RG, IL7R, IRF1, LMO1, AFDN, MSH3, NFKB1, GNE, NME1, PDGFRA, PPARG, MAPK3, MAP2K1, PRTN3, RAG2, S100A4, SCT, SRC, TGFB1, CNTNAP1, NCOA2, CIB1, TLX3,
LEF1, AHI1, SALL4, TET1, MSI2, SLCO6A1, GSTK1, MIR150, MIR17HG, ABL2, ALDH1A1, ASNS, CALR, CD27, CDK1, CREB1, CRK, DCC, DOK1, EBF1, EGFR, EPHB2, EPOR, F2R, FGF2,
FLT3LG, FUT1, GABPA, NR3C1, GSTP1, HLA-G, HMGB1, HMOX1, HPRT1, HRAS, ICAM1, IGF1, ITGAM, LGALS3, MFAP1, CD99, MMP9, ROR1, PECAM1, PTPN6, PTPRC, RNASE3, SAI1, SET, SLC9A1,
THY1, TP73, AIMP2, NR0B2, GRAP2, MERTK, AHSA1, SEPTIN9, IL24, PSIP1, RNF19A, ZNF521, POLDIP2, DLL1, RTEL1, FBXW7, SLC12A9, CRLF2, FTO, PHF6, GLIS2, PDIK1L, ZNF384, ASXL1, MIR126,
MIR22, MIR29B1, MIR29B2, PIM3, MIR196B, NAT2, ACHE, ACTB, ANXA2, APAF1, BIRC5, ATR, AXL, BCHE, BCL2A1, BMP4, BUB1, RUNX3, CBL, CD40, CDA, CDKN2C, CDX2, CFL1, COL11A2,
CRKL, CRYZ, CSF1R, DAXX, EGR1, F3, PTK2B, FCER2, GLB1, GPT, GRB2, GSK3B, HFE, HOXA5, HTC2, IFI27, IL1A, IL3RA, IL4, IL6ST, CXCL8, IL18, ILK, IRF4, ITGB2,
JAK1, STMN1, LBR, LYZ, MEF2C, MLF1, MMP2, CD200, MUC1, PDGFRB, ABCB4, POU5F1, PSMB6, RAC2, RAD51, RAG1, RARG, REN, S100A8, ATXN1, SRSF2, AURKA, SYK, TAC1, ADAM17,
TAT, TLR4, TYMS, TYR, UBE2I, VAV1, VDR, YY1, MAFK, CDR3, SOCS1, INPP4B, ARHGEF1, PDCD5, EEF1E1, ZEB2, MVP, SH2B3, LRPPRC, ZNF197, TRIB1, PDLIM5, IGF2BP1, WDR5, CHEK2,
ZHX2, SIRT1, LETMD1, MACROD1, ATRAID, DDX41, DCDC2, WWOX, LAMTOR1, QRSL1, HEMGN, FIP1L1, TSLP, TPPP2, MIR16-1, MIR223, POU5F1P3, POU5F1P4, HOTAIR, H3P12, ERVK-18, ERVK-32, AHR, AKR1B1, ALK,
APP, KLK3, RERE, B2M, BCL2L1, BSG, CCNA2, CD5, CD9, CD28, CD79A, CDKN1C, CES1, CHEK1, COX8A, CCN2, CTSG, CYBB, DCK, ACE, GADD45A, DECR1, E2F1, EPHA3, EPS15,
ERCC2, FCGR3A, FCGR3B, FDXR, FGFR3, FOXO3, FLT4, FPGS, GATA3, KAT2A, GYPA, GYPB, GYPE, GZMB, HDAC1, HIC1, HMMR, NR4A1, HOXB3, HOXB4, HOXD13, AGFG2, HES1, HSF1, HSPA5,
ID1, RBPJ, ITGB3, KCNH2, LMNA, SMAD4, MOS, MYCN, NUCLEOLIN, NGFR, NOTCH3, NTRK1, OSM, PCNA, PIN1, EIF2AK2, PSMD9, PTPN2, PVT1, REG1A, RELA, ROCK1, ROS1, CCL2, CCL3,
SELL, SLC22A1, SMARCA1, SMARCA4, SOD1, SP100, SPP1, SYT1, CNTN2, TCF4, TCF7, TEK, TFRC, THBS1, THPO, UGCG, KDM6A, WNT5A, XRCC3, NR4A3, KMT2D, HMGA2, TAF15, ELL, AKR1C3,
TNFSF13, TNFRSF10B, IL18R1, DLEU2, NR1I2, BCL10, SOCS3, ASH2L, AURKB, KLF4, ATG5, KMT2B, ABI1, NAMPT, EBI3, PRG4, ZNRD2, DCTN6, TNFSF13B, RALBP1, PIM2, NT5C2, DICER1, SF3B1, SETBP1,
AFF4, FOXP3, TMED7, SBDS, WT1-AS, GDE1, TLR9, NUDT15, NLRP2, POGLUT1, CIAPIN1, AICDA, KMT2C, ERVK-6, DCLRE1C, GORASP1, WNK1, SLC52A2, COL18A1, ARHGAP24, TCHP, DPY30, H4C16, OSCP1, EMB,
PWAR1, CLEC12A, JMJD1C, TICAM2, LINC01194, RGPD2, CDKN2B-AS1, TMED7-TICAM2, H3P23, ACACA, ACP3, ADAR, ALB, ALOX5, ALPI, ALPP, ANG, AQP8, ABCC6, ASIP, ASPA, ATRX, BCAT1, BCL3, BST2,
BTG1, C3, CALCA, CASP2, CASP8, CASP9, CAV1, CCNB1, CCNE1, CD1A, CD1C, CD1D, CD3G, CD8A, CD8B, TNFRSF8, CD36, CD48, CD59, CD70, CDC42, CDH1, CDK9, CDKN2D, CD52,
CEBPB, CCR6, CNTF, CSF1, CTNNA1, CTSB, CUX1, CYP1B1, CYP2B6, CYP2D6, CYP3A5, DAPK1, DNASE1, DNTT, DUSP1, EGR3, EIF4A1, EIF4A2, EMD, ENG, SLC29A1, F9, FES, FGF4, FH,
FOXC1, FOS, NR5A2, GH1, GPX3, GRIA3, GSN, H2AX, HDAC2, HDC, HGF, HMBS, HMGA1, HOXA1, HOXA4, HOXA7, HOXA11, HOXB@, HOXB7, HOXC4, HOXC5, HOXC6, HSPB1, HSPB2, HTN3,
IAPP, IFNAR1, IGFBP7, IL1R1, IL1RN, IL5, IL11, TNFRSF9, IL17A, CXCL10, INPP5D, ISG20, ITGA2B, ITGAL, LAIR1, RPSA, LCK, LDLR, LEPR, LGALS1, LIFR, LTA, LYL1, SMAD2, MAGEA1,
CD46, MECP2, MEF2D, MEIS2, MRC1, MTRR, MYOD1, NGF, NOS1, NOS2, ODC1, PAEP, PAFAH1B1, PAK3, PRKN, PAX3, PDC, PDCD1, PDGFB, PF4, PHB1, PIP4K2A, PKM, PLAGL2, PLAT,
PLAU, POLD1, MAPK7, PSMA7, PTGS2, PTK7, PTPN4, PTPRO, PVR, NECTIN2, RAD52, RANGAP1, RAP1GAP, KDM5A, RET, RNF6, RPS19, RXRA, S100A9, S100B, SDC1, SELE, SELP, SH3GL1, STIL,
SMPD2, SNAP25, SON, SOX4, SPIB, SPN, SRI, SRPK1, SRPK2, STAT1, ABCC8, HNF1A, TRD, TEAD1, TERF1, TF, TGFBI, KLF10, TIMP2, TLR2, CLDN5, TPM3, HSP90B2P, TSG101, TWIST1,
TYRO3, U2AF1, VCAM1, WEE1, XIST, XPO1, ZFP36, PRDM2, LEPQTL1, USP7, ST8SIA4, TFPI2, CHAF1B, H4C9, GFI1B, H4C1, H4C4, H4C6, H4C12, H4C11, H4C3, H4C8, H4C2, H4C5, H4C13,
H4C14, GAS7, BECN1, ABCC3, RIPK1, TNFSF9, TNFRSF10A, NRP1, SOCS2, IER3, HSPB3, GPRC5A, CCNE2, XPR1, ADIPOQ, RECQL4, NCR1, BCAR1, ESPL1, HERPUD1, SETD1A, TELO2, OLIG2, GPHN, ABCC4,
DLEU1, ARL6IP5, EBP, KDM5B, ZNF268, RAB40B, ANKRD26, PLA2R1, DKK1, KDM4C, KDM6B, SEPTIN6, SH3BP4, SAMHD1, GNL3, B3GAT1, IGHV1-12, TRDJ1, TRDD3, TRDC, TRBC1, HIPK2, A1CF, ZBTB7A, ETV7,
SIRT6, IL23A, CD244, KDM3B, DDX4, DLL4, BCOR, NSD3, ENOSF1, THUMPD1, ATF7IP, METTL3, POLE4, EXOSC5, ACKR3, MRTFA, CIP2A, POLD4, BACH2, NOD2, ATG3, RBM15, BAALC, ZC3H12A, ULBP2,
MAGED4B, ROPN1L, MAGT1, KDM2B, HAVCR2, NUDCD1, ABCC11, PLB1, BTLA, CREBRF, GPR180, ASPM, ABCB5, LIN28B, MIR125A, MIR143, MIR15A, MIR183, MIR193A, MIR203A, MIR221, MIR34A, MIR34B, MIR375, H4C15,
MIR486-1, BCRP3, SCFV, MIR638, MAGED4, DUX4, H3P13, H3P5, NAT1, ABR, ACP1, ACTG1, ACVRL1, ADA, ADAM10, ADCY7, ADCYAP1, ADD1, PARP4, ADRA1A, ADRA2B, JAG1, AIC, AKT2, ALOX15,
AMH, ANGPT2, ANK1, ANXA7, AOX1, APCS, APOBEC1, APOE, BMAL1, ASS1, SERPINC1, ATF4, ATIC, ATP2A3, ATP7A, BAG1, BAK1, BCL2L2, TNFRSF17, BDNF, PRDM1, BMP2, BMP6, BMX, BNIP3,
BPHL, ZFP36L2, BRS3, C4BPA, C5AR1, VPS51, FMNL1, CA2, DDR1, SLC25A20, CAMK4, CAMLG, CAMP, CASP5, CASP10, CBR1, CBS, CCKBR, CCND2, CCND3, CCNG2, CD2, CD247, MS4A3, CD86,
TNFSF8, CD37, CD58, CD68, CD79B, CDC34, CDH13, CDK5, CDK8, CDR1, CDX4, CEBPE, RCBTB2, CHD1, AKR1C4, CHGB, CHI3L1, CHRM3, CHRNA4, CKB, LTB4R, CNR2, CR1, CR2, CRMP1,
CRP, CSE1L, CSF2RB, CSHL1, CSNK2A1, CSNK2A2, CSPG4, CTBP2, CTF1, CTLA4, CTNND1, CTSL, CYBA, CYP3A4, CYP24A1, DACH1, DAG1, DGKA, DDIT3, DEFB1, DES, DFFB, DHODH, DLAT, DLD,
DLX3, DLX4, DMBT1, DNA2, DNM2, DOCK2, DPP4, DPYD, ARID3A, TSC22D3, DUSP2, DVL1, DVL2, EDNRA, EDNRB, PHC1, EFNB1, EFNB2, EGF, EIF4EBP1, EIF5A, MARK2, ENO2, EPAS1, EPHA1,
EPHX1, ERBB2, ERBB3, ERCC1, ERCC5, ERF, ERN1, ETS2, ETV5, EXT1, EZH1, F8, FABP4, FASN, FAT1, FCER1A, FCGR2A, FCGR2B, FCGRT, FGFR2, FHL2, VEGFD, FIM3, FOXO1, FLNC,
FMOD, FOLH1, FOLR1, FPR1, FXN, FRA6F, FRA7G, FRZB, NR5A1, GAST, FUS, FUT3, GAS6, GATA4, GATA6, GCY, GGT1, B4GALT1, GHRH, GJA1, GLI1, GLI2, GLS, GNB1, GNB2,
GPI, GPER1, GPR42, FFAR2, GRB10, GRM3, GSTA1, GTF2H1, H2AZ1, HBA1, HBA2, HBG1, HBG2, HBZ, HCFC1, HCL2, HTT, HIP1, HK1, HK2, HLA-DQB1, HLA-DRB1, HLA-DRB3, HMGB2, HMGB3,
HMGCR, HNF4A, SLC29A2, HNRNPA1, HOXA3, HOXA6, HOXA13, HOXB1, HOXB2, HOXB5, HOXB6, HOXB8, HOXB9, HOXC10, HOXD@, HOXD3, PRMT1, HSD11B2, HSPA4, HSPA9, HSP90AB1, HTN1, TNC, MRPL58, ID4,
IFIT3, IFNB1, IGF1R, IGF2, IGFBP2, IGFBP4, IGHM, IGL, IL2RB, CXCR1, IL9, IL12B, IL15RA, INS, IRAK1, ITGA6, IRF2, ITGB1, EIF6, JARID2, JUN, JUND, CD82, KCNH1, KIR2DL1,
KIR2DS1, KIR2DS4, KIR2DS5, KIR3DL2, KLRC1, KRT19, AFF3, LAG3, LAMB3, LAMP1, LAMP2, LCN2, LDHA, LIG3, LIMS1, LLGL1, LOX, IRAG2, LRP1, LRP6, LTB, LTF, LTK, LY9, LYN,
SH2D1A, EPCAM, SMAD5, SMAD7, MAGEA3, MAL, MATK, MBL2, MCM3, MCM7, MDK, ME2, RAB8A, MET, MIF, MIP, NR3C2, MMP1, MMP7, MNAT1, MNDA, MOV10, MSR1, MST1R, MSX1,
MT-CO1, MTCP1, MT-CYB, MTR, MTX1, MUSK, MYBL2, NAIP, NDN, NEDD8, NEDD9, NF2, NFATC2, NFATC3, NFE2, NHS, NNAT, NME2, NPY, NOTCH4, YBX1, NT5E, ROR2, NUMA1, OAZ1,
OGG1, OPRK1, P2RX5, P2RX7, P2RY1, PAK1, REG3A, PAWR, PAX2, PAX6, PCM1, PER1, PFDN5, PGD, SLC25A3, SERPINA1, SERPINA4, PIK3R1, PIK3R2, PITX2, PKD2, PKNOX1, PLA2G1B, PLAG1, PLCG1,
PLCG2, PLG, PLEK, PLN, PMAIP1, PRRX1, SEPTIN5, POMC, PON1, PON2, POU2F1, POU3F1, POU4F1, PPARA, PPBP, PPIB, PPP2R5C, PPP5C, PRKAA1, PRKAA2, PRKAB1, PRKCA, PRKCB, PRKCD, PRKDC,
MAPK11, MAPK9, MAP2K2, MAP2K5, PRL, PROS1, PSEN1, PTAFR, PTCH1, PTGER4, PTGS1, PTN, PTPN1, PTPN13, PTPRA, PTX3, PVALB, RAB27A, RALA, RARB, RARS1, RARRES1, RASGRF1, ARID4A, RBL1,
RFC1, RHEBP1, RMRP, BRD2, RORC, RPL15, RPL22, RPN1, RPS6, RPS6KA3, RPS6KB1, RRAS, S100A10, S100A11, CLEC11A, CCL18, SEL1L, SELPLG, SEMG1, SFRP1, SFRP5, SH3BP2, SHB, SHH, SHMT1,
SIAH2, PMEL, SIM2, SIX1, SKP2, SLC19A1, SLC22A4, SLN, SMARCA2, SMARCD2, SMPD1, SIGLEC1, SNCA, SOD2, SOS1, SOX2, SOX10, SOX11, SOX12, SP1, SPARC, TRIM21, SSRP1, SST, SSTR4,
SSX2, STC1, SULT2A1, SUV39H1, TACR1, MAP3K7, TALDO1, TAP1, TCF7L2, TCN2, TRB, TRG, TRGC1, TEF, TMBIM6, TERF2, TFCP2, TFR2, THOP1, THRB, TIE1, TK1, TLE1, TLR3, NR2E1,
TNFAIP3, TNR, TP53BP2, TPT1, TRAF1, TRAF3, TTN, TNFSF4, TYK2, UBE2E2, SUMO1, UFD1, UGT1A, UMOD, UNG, NR1H2, UQCRFS1, USP1, VCP, VDAC1, VEGFC, VIM, VIP, VIS1, VPREB1,
VWF, NSD2, WNT7A, XPC, XRCC4, YWHAZ, ZFX, MZF1, TRIM25, ZMYM2, ZNF224, ZYX, EVI5, PAX8, CP20, LAP, RNF217-AS1, RASSF7, ANC, COIL, MIA, TAM, GATD3, USP9X, ARID1A,
FZD4, FZD9, SMARCA5, PPM1D, PARG, IKBKG, DGKZ, BLZF1, PIAS1, THOC5, EIF3A, EIF3D, TNK1, HRK, TNFRSF18, TNFRSF11A, TNFRSF10D, TNFRSF10C, NRP2, GGH, KSR1, ALKBH1, ASAP2, LDB1, PER2,
VNN2, SQSTM1, FUBP1, SLC5A6, NOL3, F2RL3, CH25H, SPAG9, DOK2, USP10, FCGR2C, INA, CBFA2T2, LPAR2, IL33R, DCLK1, PTTG1, NOG, MSC, UBE2L6, PDLIM7, SLIT2, RAB9A, LPXN, TJP2,
ADAMTS1, LITAF, TBPL1, NPEPPS, BAG3, APOBEC3B, RIN1, NCOR1, NCOR2, CLCA2, FEZ1, IKBKE, SOCS5, HDAC4, TOX, PCLAF, GAB2, SETDB1, FCHSD2, SLC23A2, HNRNPDL, SCO2, HDAC6, BCL2L11, SMC4,
ABCB6, PTPRU, TSPAN3, TRIM28, RBM6, TNK2, MSLN, ZMPSTE24, STUB1, SMYD5, IRAG1, HMGB1P5, KLF2, NDC80, YAP1, ARIH2, FST, HOXB13, KAT5, ANP32B, GNLY, SH2B2, HEXIM1, TXNIP, PDPN,
POSTN, IGF2BP3, IGF2BP2, KHDRBS1, KLF1, CXCR6, CTCF, CD226, USP39, NFAT5, NUDC, PLK4, GIPC1, NES, MTHFD2, CCR9, HPSE, RUVBL2, MRPS30, PAPOLA, EHMT2, APOBEC2, SERINC3, TMED2, MLLT11,
MAPRE2, COPS5, RIPK3, ADRM1, NUDT21, ABHD2, CNTRL, TPPP, ESM1, KAT7, CORO1A, WIF1, AKAP13, PACSIN2, CHP1, SNF8, PARK7, ECD, PHB2, PDAP1, TUSC2, IKZF3, HSPA4L, CILK1, SACM1L,
SIRT2, TRIM32, CEP152, SETX, SETD1B, MYCBP2, TRIM35, ZNF423, PHF8, FAM168A, MLC1, COBL, WWC1, FBXW11, SYNE1, SMCHD1, ARHGEF12, FRAT2, KCNH3, HEY1, CBX7, TNFRSF13B, KAT6B, TNPO3, RBFOX2,
LPAR3, PADI4, MKRN2, SSBP2, NUP62, SMPX, SGK3, LAMP5, TFIP11, QPCT, IBTK, L3MBTL1, ZNF451, CHD5, EPC2, TES, PHGDH, FBXO9, MYCBP, HSPB8, CHIC2, LATS2, CKAP2, RNU1-1, DNAJC2,
NOX1, SIGLEC7, LAT, INVS, SIGLEC9, APOBEC3C, DESI1, SGSM3, POLM, IGHV3OR16-7, IGHV3-69-1, TRBV16, TRBV7-9, FLVCR1, RGCC, ZC3H7A, DROSHA, PYCARD, UHRF1, BLNK, SENP1, TFPT, TRPM5, PSAT1, KCNIP3,
POLR1H, NOX4, IL22, MBL3P, ASAP1, GAL, MLXIPL, KMT5B, EGFL7, DCTN4, HERC5, TLR7, GMPR2, TNFRSF12A, DACT1, KLRF1, UBR5, WNT16, TRPV2, CHMP5, NCKIPSD, SIRT7, HDAC7, MED15, PIAS4,
GINS2, CMPK1, ARID4B, ATP8A2, MAP3K20, ADA2, IL17D, MBD3, S1PR5, A4GALT, H2BC12L, WNT4, ROBO4, EGLN1, UGT1A1, PDP1, FBLIM1, TRPM7, SWT1, WBP1L, ANKHD1, TESC, FANCL, MTPAP, RCBTB1,
TRIM62, PACC1, ASXL2, PI4K2B, LARP6, MEG3, TRPV6, DDX43, SOX6, ZFP64, CNDP2, SEPTIN11, CDC50A, DHX32, BEX1, ASH1L, PBK, WSB2, MYDGF, RNF20, KYAT3, TRPV5, LTB4R2, RETN, GPR137,
ANKS1B, LXN, PMEPA1, SMYD2, KNL1, TIGAR, ZNF695, GOPC, RALGAPB, ZMIZ1, MCOLN1, VANGL2, SCYL1, AHRR, PCDH10, STIM2, METTL14, TRIB3, PLEKHB1, IL21, ACE2, SIGIRR, LGR6, NYX, BCORL1,
PRDM14, MAGEF1, SLC39A8, NSD1, SMYD3, MARCHF7, CDCP1, BCL11B, ACD, RTN4R, INTS3, GGCT, CENPM, PVRIG, PHF23, TNIP2, FSD1, NOX5, CDC73, MUL1, PGBD5, VTCN1, CCDC51, SUV39H2, LIN28A,
EHMT1, UBA5, NANOG, SCD5, TRABD, ULBP1, TSGA10, DUSP16, CAB39L, AMN, TCF7L1, SOX7, DYNLRB2, JAM3, CRISPLD2, FSD1L, USP42, KAT8, ARID5B, ZDHHC16, RHOXF2, NT5C1A, BEX2, CBX2, C19orf48P,
ZNF382, ZFYVE19, MIR22HG, UBL7, REPS1, EAF1, SLC22A16, WNT3A, LMLN, SIGLEC10, SLC25A21, GADD45GIP1, MLIP, LRSAM1, ESAM, SLFN11, ZNF300, PRRT2, IL17F, SLC46A1, DTX2, MIR155HG, CGAS, UHRF2, LRRC3B,
CMTM5, MRGPRF, ARAP1, MRGPRX3, MRGPRX4, TWIST2, LRRK2, B4GALNT2, XRCC6P3, UHMK1, RBM45, CD200R1, GPR151, PACRG, S100A16, GATA5, BRI3BP, NRSN1, A2ML1, APCDD1, LYPD4, PAQR3, PPM1K, MARVELD2, NKAIN2,
ESCO2, VPS13B, CBLL2, NKX2-3, SLC35G1, SLC5A8, SPRED1, ZNF296, CIMAP2, OXER1, RASSF6, DDX53, CLEC4C, ARID2, CRTC2, APOBEC3A, GPRC6A, IL27, ZBTB38, SERINC5, NCR3, MRGPRX1, COPD, CSNK2A3, NEAT1,
HECTD4, PGP, VSTM1, FRYL, P2RY8, CLEC4D, STING1, GOLGA6A, C16orf96, CXorf66, ARSH, PWAR4, GJB7, MALAT1, SERP2, LOC390714, SPINK6, MIR107, MIR10A, MIR122, MIR125B2, MIR127, MIR128-1, MIR128-2, MIR130A,
MIR142, MIR144, MIR146A, MIR149, MIR17, MIR182, MIR222, MIR23A, MIR27A, MIR29A, MIR29C, MIR93, MIR98, EIF2AK4, NRARP, VN1R17P, ZFAS1, GPR166P, MIR331, MIR345, TARP, RBMXL1, MIR378A, MIR449A, MIR511,
MIR146B, MIR495, RASSF10, LINC00273, UCA1, ANXA8, MIR563, MIR600, MIR663A, SSX2B, ANXA8L1, POTEF, SPANXB1, CCR2, CEMP1, BMI1P1, VIM2P, CD24, LINC01672, HOTAIRM1, OCLN, MICA, TMX2-CTNND1, DEL11P13, BCL2L2-PABPN1,
ERVK-2, MIR4739, ERVK-12, ERVK-22, PARTICL, ERVK-11, AK6, LINC01152, LOC102723407, GATD3B, LOC102724334, LOC102724560, LOC102724594, LOC102724971, BGLT3, LUNAR1, LOC105379528, LOC110806263, LINC02605, H3P47, H3P19, MIR223HG
